STARD8 (Homo sapiens): relations recorded in curated interaction databases

STARD8 interacts with ABCD3 (BioGRID) [PMID 32203420]; ANKRD52 (BioGRID) [PMID 33961781]; ATP5F1C (BioGRID) [PMID 32203420]; BTRC (BioGRID) [PMID 33961781]; CDC42 (BioGRID) [PMID 32203420]; FBXW11 (BioGRID) [PMID 33961781]; HAX1 (BioGRID) [PMID 32203420]; JPH1 (IntAct/BioGRID) [PMID 32203420, 33961781]; KANK2 (BioGRID) [PMID 33961781]; KRT84 (IntAct/BioGRID) [PMID 32203420]; NSRP1 (BioGRID) [PMID 32203420]; PPP3CC (BioGRID) [PMID 33961781]; PRDX3 (BioGRID) [PMID 32203420]; RHOA (BioGRID) [PMID 32203420]; RPL22L1 (BioGRID) [PMID 32203420]; SCRIB (IntAct) [PMID 24550280]; SLIRP (BioGRID) [PMID 32203420]; SNRPE (BioGRID) [PMID 32203420]; TMEM263 (BioGRID) [PMID 32203420]; VIRMA (BioGRID) [PMID 29507755].